Organism: Mus musculus
Source: Mouse Genome Informatics, Mammalian Phenotype annotations of single-gene genotypes

Genes whose perturbation gives this phenotype (28):
- 4930453N24Rik (RIKEN cDNA 4930453N24 gene): 4930453N24Rik<din>/4930453N24Rik<din> PMID:8830097
- Bcl2 (B cell leukemia/lymphoma 2): Bcl2<tm1Dlo>/Bcl2<tm1Dlo> PMID:8170972; Bcl2<tm1Sjk>/Bcl2<tm1Sjk> PMID:8402909; Bcl2<tm1Tsu>/Bcl2<tm1Tsu> PMID:7812968
- Bmp5 (bone morphogenetic protein 5): Bmp5<se-2OZb>/Bmp5<se-2OZb> PMID:1339316; Bmp5<se>/Bmp5<se>; Bmp5<se>/Bmp5<se> PMID:24539717; 13 more
- Chrd (chordin): Chrd<tm1Emdr>/Chrd<tm1Emdr> PMID:12810603
- Dscam (DS cell adhesion molecule): Dscam<del17>/Dscam<del17> PMID:21904980
- Eh: Eh/Eh<+>
- Fgf10 (fibroblast growth factor 10): Fgf10<tm1Wss>/Fgf10<tm1Wss> PMID:12761848
- Fgfr1 (fibroblast growth factor receptor 1): Fgfr1<Hspy>/Fgfr1<+> PMID:15630379; Fgfr1<tm2Jrt>/Fgfr1<tm2Jrt> PMID:12514106; Fgfr1<Hspy>/Fgfr1<+> PMID:21479780
- Flg (filaggrin): Flg<ft>/Flg<ft> PMID:4557539
- Foxi3 (forkhead box I3): Foxi3<em1Ybz>/Foxi3<em1Ybz> PMID:37041148
- Foxp3 (forkhead box P3): Foxp3<sf>/Y PMID:2053595; Foxp3<sf>/Y PMID:2320565
- Frem2 (Fras1 related extracellular matrix protein 2): Frem2<my-F11>/Frem2<my-F11> PMID:16087869
- Hfm (hemifacial microsomia-associated locus): Hfm/Hfm<+> PMID:2031565
- Hic1 (hypermethylated in cancer 1): Hic1<tm1Sbb>/Hic1<tm1Sbb> PMID:10655551
- Hmga2 (high mobility group AT-hook 2): Hmga2<pg>/Hmga2<pg> PMID:2305264; Hmga2<pg>/Hmga2<pg> PMID:14794889
- malf: malf/malf
- Mmp14 (matrix metallopeptidase 14 (membrane-inserted)): Mmp14<sabe>/Mmp14<sabe>
- Mp (micropinna microphthalmia): Mp/Mp<+> PMID:24348270; Mp/Mp PMID:24348270
- Pax6 (paired box 6): Pax6<Sey-H>/Pax6<+> PMID:3794606
- Pax8 (paired box 8): Pax8<tm1Pgr>/Pax8<tm1Pgr> PMID:14981357
- Prkra (protein kinase, interferon inducible double stranded RNA dependent activator): Prkra<tm1Gcs>/Prkra<tm1Gcs> PMID:16571658; Prkra<lear>/Prkra<lear>; Prkra<rep>/Prkra<rep> PMID:22194846; 2 more
- Rgsc1854: Rgsc1854/Rgsc1854<+>
- Rgsc252: Rgsc252/Rgsc252<+>
- sbse: sbse/sbse
- Sfn (stratifin): Sfn<Er>/Sfn<Er> PMID:479550
- Tbx1 (T-box 1): Tbx1<tm1Dsr>/Tbx1<tm1Dsr> PMID:15469978
- Tyrp1 (tyrosinase-related protein 1): Tyrp1<b>/Tyrp1<b-65H>
- Wnt5a (WNT family member 5A): Wnt5a<tm1Amc>/Wnt5a<tm1Amc> PMID:10021340

Further genes annotated to more specific terms (2):
Lmna Pbx1

Phenotype: small ears
outer ears of a smaller than normal size
Identifier: MP:0000018
Synonyms: decreased ear size; microtia; reduced ear size; reduced pinna size
Parent terms: is a abnormal outer ear morphology
Child terms with annotated genes: short ears (4); outer ear hypoplasia (1)
